Structure: vFB neuron of the dopaminergic PPM3 cluster
Species: Drosophila melanogaster
Database: Alliance of Genome Resources curated wild-type expression
Description: Adult dopaminergic PPM3 neuron that innervates fan-shaped body layer 2, with mainly presynaptic sites, in a large-field arborization pattern (Liu et al., 2012; Omoto et al., 2018; Hulse et al., 2021). It receives input in noduli 2 and 3 (Liu et al., 2012; Omoto et al., 2018; Hulse et al., 2021), as well as the lateral accessory lobe and superior neuropils (Hulse et al., 2021). It develops from the DM6 neuroblast (Kandimalla et al., 2023).
Identifier: FBbt:00110326
Synonyms: FB2A; NOaLALFB2
Parent terms: is a primary interneuron; is a adult fan-shaped body layer 2 neuron of DM6 lineage; is a dopaminergic PPM3 neuron

Genes expressed here (1):
- ple (pale): (adult stage, in situ reporter) PMID:23022067
